microRNA set: negative regulation of epithelial to mesenchymal transition involved in endocardial cushion formation (GO:1905006)
Species: Homo sapiens
Database: miEAA, GO Annotations indirect mature

microRNAs (36):
- hsa-miR-137-3p
- hsa-miR-141-3p
- hsa-miR-142-5p
- hsa-miR-145-5p
- hsa-miR-148a-3p
- hsa-miR-153-5p
- hsa-miR-193a-3p
- hsa-miR-199a-5p
- hsa-miR-200a-3p
- hsa-miR-200c-3p
- hsa-miR-21-5p
- hsa-miR-23a-5p
- hsa-miR-23b-5p
- hsa-miR-29b-3p
- hsa-miR-335-5p
- hsa-miR-3661
- hsa-miR-3679-3p
- hsa-miR-3690
- hsa-miR-375-3p
- hsa-miR-378a-3p
- hsa-miR-378b
- hsa-miR-378c
- hsa-miR-378d
- hsa-miR-378e
- hsa-miR-378f
- hsa-miR-378h
- hsa-miR-378i
- hsa-miR-422a
- hsa-miR-4446-5p
- hsa-miR-5009-5p
- hsa-miR-510-3p
- hsa-miR-619-3p
- hsa-miR-631
- hsa-miR-6826-3p
- hsa-miR-6832-3p
- hsa-miR-8058
